Organism: Mus musculus
Source: miEAA, miRTarBase mature

microRNAs (1):
mmu-miR-299a-5p

microRNA set: ATG5
